# Cxxc1 (CXXC finger protein 1)

Organism: Mus musculus
Source: ChIP-Atlas target genes
Method: ChIP-seq peaks within 5 kb of the transcription start site, averaged over public experiments; at most 1,000 genes are listed

Genes ranked by mean peak score (1000):
Slc39a10, Brox, Aida, Cldn34d, Ddx17, Hnrnpa2b1, Cbx3, Cltc, Tcstv3, Kmt5b, Tmem125, Zfp607b, Epc2, Gpr137, Bad, Ap1g1, Gnai3, Srek1ip1, Cwc27, Gnb2, Dynll1, Hes7, Aloxe3, Aebp2, Septin7,
Wipf2, Gapvd1, Epcip, Phip, Rps6ka1, Trip12, Fbxo36, Ccdc88a, Hmgxb4, Phf23, Gabarap, Calm2, Kmt2d, Gabpb2, Dagla, Lrp6, Mtf2, Aldh18a1, Atxn2l, Tradd, Fbxl8, B3gnt9, Zfat, Ogt, Zc3h6,
Ubc, Ccni, 2010109A12Rik, Ddx42, Ccdc47, Hexim2, Mfhas1, Ctnnb1, Tcf12, Ppp1ccb, Ppp1cc, Pcbp1, Bri3bp, Crebzf, Ldlrad4, Eif4g2, Asmt, Zfp335, Fli1, Runx3, Spred1, Nudt3, Zcchc9, Nyap1, Arap1,
Cep295nl, Stau2, Atxn7l1, Calm1, Tspan4, 1810010H24Rik, Bzw1, Slamf7, Rcc1l, Il7r, C1qtnf1, Tcf3, Calm3, Tsc1, Gabpb1, Frg2f1, Foxj3, Kpna1, Atad2, Etnk1, Foxp1, St8sia6, Pten, Atxn7l2, Ccng2,
Zfp869, Rab6b, Atf4, Slc25a25, Gm13283, Siah2, Fbxw7, Tsc22d4, Zfp866, Gm13286, Ube2d2a, Tex30, Usp15, Gm13271, Zfp668, Zfp646, Apoa1, Naif1, Gm13290, Gm13289, Gm13285, Pcif1, Tnf, Xpo7, Zfp821,
Baiap3, Gm13288, Gm13287, Trim41, Ikzf4, Szrd1, Drc8, Gm11541, Noc2l, Klhl17, Psmd3, Polr2l, L3hypdh, Jkamp, Ube2j2, Oaz1, Pcbp2, Zfp52, Cfap20, Bbx, Wdr54, 1700003E16Rik, Mcm7, Ap4m1, Kctd9,
Cdca2, Or13a19, Ctcf, Ulk2, Tmcc3, Hps5, Gtf2h1, Atf7ip, Kdm5a, Nfia, Rexo1, Notch2, Ppp3r1, Trmt1, Nacc1, Srsf1, Gm13275, Cyld, Tut7, Zmym4, Taf15, Vdac2, Man2a1, Rilpl2, Zfp710,
Mpp7, Mrpl38, Hps6, Armh3, Gm13279, Gm13278, Elavl1, Mrps15, Wtap, Cyth2, Tram1, Smg7, Tnfsf8, Gmfb, Ndufs1, Eef1b2, Casc3, Naa25, Tmem62, Eif1, Rpn2, Mroh8, Rab22a, Gm13277, Tyw5,
Maip1, Dpp8, Kctd3, Hsp90aa1, Gm13276, Cpsf1, Actr3, Flcn, Ifnz, Ubb, Elk3, Heca, Hspa4, Csk, Diaph2, Rbm39, Zfp36l1, Tnni3, Gbp5, Maml1, Ccnl1, Tnrc6b, Ddx59, Mkln1, Tcea1,
Heatr6, Lta, Eef1a1, Nfyc, Gm13272, Vps51, Catsperh, Rimbp3, Ambra1, Kat8, Selenot, Ist1, Srsf7, Upf1, Trib3, Zfp959, Slc39a8, Prex1, Hnrnpa3, Etaa1, Mafg, Dlg4, Kpnb1, Wdr45b, Rbl1,
Nrg2, Haus1, Atp5f1a, Map2k2, Aars2, Pex14, Dffa, Ube2i, Dcaf1, Fubp3, Fam76b, Cep57, Mapkapk5, Actl6a, Wdtc1, Klf7, Rb1cc1, Strn4, Fkrp, Zfp119a, Arih2, Tmem248, Tent4b, Ulbp3, Tbc1d14,
Pprc1, Gne, Pus10, Oga, Kat6a, Raver1, Evx2, Atp13a1, Brwd1, Slc35e2, Tra2b, Prkar1b, Dnaaf5, Zfp617, Mapk14, Syngr2, Puf60, Dpysl2, Lrrc8c, Dynlt2a2, Dynlt2a3, Ino80, Gosr2, Abl2, Dpp9,
Commd1, Srsf6, Arhgdib, Paip1, D5Ertd579e, Pnisr, Snrpf, Gcnt1, Secisbp2, Tex14, Taok3, Nrbp1, Avl9, H3f3b, Cluh, Dnaja1, Mef2a, Taok1, Nedd4, Pcnt, Crk, Dhx15, Fbxl14, Unc45a, Hddc3,
Eif1ad, Banf1, Smu1, Pla2g4f, Ube2b, Cdkl3, Taf5, Wdr33, Pias1, Rabl6, Prr13, Exosc6, Eif4h, Tnrc6a, Sfi1, G3bp1, Nsd3, Letm2, Celf1, Ap1ar, Anapc10, Abce1, Kmt2a, Map2k5, Fadd,
Ube2z, Lpin3, Sqstm1, Eif4b, Rufy1, Pnpla8, Aff4, Abhd6, Pde4b, Nr6a1, Ergic2, Zbtb17, Lurap1l, Kctd5, Fbxl3, Rad54l2, Hnrnpab, Rpl19, Cacnb1, Rab5a, Phrf1, Pih1d2, Nkapd1, Ep400, Slc5a5,
Rpl18a, Rnf4, Ndufb1, Cpsf2, Sf3b1, Ranbp2, Psmc3, Vps37a, Cnot7, Gm39774, Pet117, Kat14, Sec62, Ppp6c, Klf11, Kpna6, Ddx39a, Wasl, Slc39a7, Rxrb, Hsd17b8, Vezf1, Nudt15, Fnbp1l, Poldip3,
Kat7, Fem1b, Lcp2, Pkn2, Adnp, Thrap3, Grk5, Slc10a7, Rbmxl1, Ilkap, Wbp11, BC049715, Uimc1, H3c15, H3c14, H2ac19, H2ac18, Ppp4r3a, Lonp1, Catsperd, H3c6, Cep350, Csnk1a1, Tcte3, Ncbp3,
Slc35a3, Hnrnpf, Pim3, Chmp6, Sin3b, Eif5, Srd5a1, Nsun2, Olfml2a, Appbp2, Spg7, Ermardl2, Rgs16, Rnf2, Zdhhc3, Exosc7, Morc3, Pkd1, Dars1, Ggt7, Acss2, Sfpq, Mxd3, Seh1l, Appl1,
Fnta, Ndufa10, Dnajb1, Zfp84, Tmem68, Tgs1, Nup50, Ap1b1, Nploc4, Dot1l, Zp3r, Ythdf3, Faah, Ywhae, Srsf4, Ttc14, Zbtb2, Srsf5, Grsf1, Polr3g, Mblac2, Pex7, Nasp, Hspa9, Rptor,
Capn2, Slc12a5, Letm1, Rrp1, Trir, Srrm1, Get3, Hjurp, A730008H23Rik, Mrpl40, Hira, Rasal2, Akap10, Ddx5, Cep95, Eapp, Zfp24, Prdm10, Utp20, Strn3, Ap4s1, Zfp518a, Ube2d3, Slc4a8, Stard7,
Trim39, Dedd, Pyurf, Relt, Lypla1, Psip1, Smarce1, B3gnt2, Ube2n, Trrap, Copb1, Aspscr1, Mmadhc, Tspan10, Zbtb20, Mettl2, Rae1, Pgk1, Smarca5, Prkar1a, Nap1l1, Pcnp, Slc26a8, Pnrc1, Slc25a46,
Ifi27l2a, Ccny, Stard10, Ing5, Dtymk, Mmd2, Htatsf1, Snx5, Mgme1, Tob2, Ermardl1, Gbp6, Map2k4, Hnrnph1, Wdr18, Tmem11, Kansl1l, Sart1, Nucleolin, Drg1, Ppp2ca, Slc35b1, Atg16l1, Tomm20, Arf1,
Mier1, Cntrl, Epc1, Yy1, Pafah1b2, Dtwd2, Uhmk1, Smarcd1, Kdm3a, Rc3h1, Slc72a1, Brpf1, Sephs1, Pikfyve, Idh1, Mcm10, Tcf4, Clk1, Tpcn1, Drc10, Rps20, Actg1, Slc39a13, Keap1, Atxn1l,
Rnpc3, Kcnn4, Dcp1b, Ywhaz, Zfp653, Zfp119b, Nup153, Gng14, Dhps, Brd4, Sub1, Eif4a1, Fam174c, Cirbp, Dnaja2, Ccdc194, Zfand5, Prune2, Hemk2, Ppp2r2a, Prox2, Dlst, Uspl1, Rnf26, Rala,
Atp11b, Tcam1, Smarcd2, Polr2m, Ptpn22, Arfip1, Ccnd3, Rpf1, Sh2d1a, Tsn, Rad23a, S100a1, Chtop, Zfp644, Lsm6, Ppia, Tada1, Arcn1, Gbe1, Ndufab1, Nap1l4, Mrpl44, Ube2g1, Chrac1, Erdr1x,
Mapk6, Mest, Utp18, Mbtd1, Mrps30, Ppp5c, Btbd7, Usp49, Fbxo21, Btaf1, Gars1, Setd5, H3c7, H2bc9, Mob4, Lag3, Iqsec3, Dhx9, Camsap2, Smndc1, Prcc, Kcnc3, Rbbp6, Prpf8, Dnttip2,
Zfp784, Iws1, B230219D22Rik, Zfp763, Rps23, Zfp292, Wapl, Pkm, Sem1, Ehmt1, Ccdc91, Peli1, Tmem39b, Ccnl2, Ube2l3, Rlf, Phf20l1, Esco1, Mdm2, Garre1, Tpt1, Sugp1, Mau2, Rnf149, Mios,
Nefh, Ankrd40, Mat2a, Zfp628, Nr2c2, Itgb1, Fus, Nbn, Ankrd13c, Aftph, Zcrb1, Pphln1, Mtmr3, Tyw3, Ltv1, Cryz, Wiz, Rbbp5, Clasp2, Gramd1b, Cdk12, Qrich1, Ppp4r3b, Fam53c, Nek9,
Psma3, Apc, Rc3h2, Acsl1, Oser1, Elk4, Cnot6, Srp9, Nol12, Nlrp10, Eif3f, Slc66a3, Eef1e1, Smim10l1, Capn15, Hmbs, Tgfb2, Smurf2, Med13, Katnal1, Creb1, Ubxn7, Tnpo1, Slc16a1, Sdhaf2,
Rab1a, Cpsf7, Morf4l1, Mrps28, Cnot11, Bnip2, Slc61a1, Pgs1, Ddx18, Mindy2, Zranb2, Pcbd2, Matr3, Wdhd1, Socs4, Snx4, Sucla2, Gga1, Pdik1l, Chd1l, Rnf145, Birc6, Eif4e2, Cactin, Qsox2,
Plau, Nub1, Serinc3, Rev1, Secisbp2l, Rmnd5b, Man2c1, Rdh14, Dicer1, Cspp1, Cops5, Ywhab, Lnpep, Wdr48, Crebrf, Tdrd3, Pmpcb, Tor1aip2, Tor1aip1, Urb2, Ube2v2, Taf5l, Rpsa, Msantd2, Rab11b,
Dmwd, Cpsf6, Trpc4ap, Dazap2, Champ1, Sart3, Iscu, Baz1b, Srsf2, Mfsd11, Senp2, Rhot1, Nt5e, Thumpd1, Dnajc13, Cdc20, Sp4, Fxr2, Srp19, Tent2, Polr3e, Dync1li2, Usp34, Otud4, Lamc1,
Iqch, Atl2, Aagab, Zkscan8, Pank2, Mcl1, Mrpl11, Hsp90ab1, Tepsin, Ndufaf8, Myl12a, Ppig, Usp21, Dcp1a, Impact, Ahctf1, Prpsap2, Cfl2, Zfp638, Odf2, Cbx8, Tmed2, Adgrl1, Rnf111, Zdhhc17,
Hnrnpm, Ythdc1, Papola, Dnajc8, Atp5if1, Trim24, Csnk2a2, Urgcp, Ttc17, Degs1, Usp10, Amfr, Bclaf1, Usp14, Nsa2, Gfm2, Cnot2, Zfp523, H2ax, Bod1, Me2, Wdr82, Adpgk, Pias3, Cd3d,
Cab39, Uqcrh, Lrrc41, Pfdn4, Kansl1, Trmt10c, Rmi1, Mark2, Lrrc47, Lin7c, Hnrnpk, Tnks, Sema4a, Ube2v1, Cul1, Aggf1, Gtf2a2, Smc3, Usp19, Psmd7, Gatad2a, Kctd20, Caap1, Cbll1, Fut7,
Zc3h18, Hint1, Rab14, Chd1, Stk26, Agfg1, Rps6, Pafah1b1, Calhm1, Slc30a5, Vapa, Apbb2, Rps19, Pdf, Mto1, Scaf11, Meaf6, Klhl24, Ubr4, Eml4, Eif3j2, Eif3j1, Uri1, Klhdc4, Hdac2,
Fdxacb1, Cfap68, Sbno1, Pggt1b, Mbd3, H1f2, Stap2, Pwwp2a, Mpnd, Gigyf2, Zpbp, Spmip7, Atad2b, Sertad1, Nudt19, Golga5, Hif1a, Eif2s3y, Ssu72, Ptp4a1, Cul2, Cdc16, Ssc5d, Nat14, Gm12253,
Cyrib, Cnbp, Rpl32, Rbm26, Dus2, Ddx28, Rfx1, Get4, Rbm22, Mtbp, Mrpl13, Srsf10, Snap25, Pgap2, Nup98, Mrpl48, Yrdc, Rps29, 1110065P20Rik, Nup54, Ran, Zfp511, Tubgcp2, Tma16, Api5,
Hcfc2, Ifi206, Tti1, Rprd1b, Elf2, Mff, Taf1d, Bkgd, Sltm, Tmem260, Fbxo33, Cul3, Taf8, Snrnp70, Nrf1, Cgas, Tm9sf1, Kdm3b, Mark3, Tmem165, Stk38l, Mettl25, Ccdc59, Nfatc3, Sumo2,
Kpna2, Sdf4, B3galt6, Nol7, Dynll2, Jrk, Eif3a, C1galt1, Rnf169, Psmd11, Zfp592, Ptbp3, Ppp3cb, Mrps7, Mapk1, Gga3, Ptcd2, Mrps27, Sod1, Morc2a, Mcph1, Ubn2, Pde7a, Lrrc10b, Usp30
